Organism: Candida albicans SC5314
Source: Gene Ontology annotations
Aspect: biological process
Evidence codes: IEA electronic annotation

Genes annotated directly (1):
- CLB2 (B-type cyclin): acts upstream of or within, IEA

Further genes annotated to more specific terms (42):
BUB1 CAALFM_C101180CA CAALFM_C111250WA CAALFM_C112840WA CAALFM_C205900WA CAALFM_C207530CA CAALFM_C304040WA CAALFM_C402820WA CAALFM_C406150CA CAALFM_C504790CA CAALFM_C600540WA CAALFM_C600770CA CAALFM_CR01790CA CAALFM_CR02680WA CAALFM_CR10180WA CDC28 CDC5 CSM1 DLH1 ESP1 HRR25 HTA1 IPL1 KAR3 MPH1
MRE11 MSH3 NUF2 PDS5 PPH21 RAD1 RAD50 RAD51 RAD54 RAD57 RDH54 SKP1 SPO11 STU2 TEL1 TOP2 TPD3

GO term: meiotic nuclear division
One of the two nuclear divisions that occur as part of the meiotic cell cycle.
Identifier: GO:0140013
Synonyms: meiosis
Parent terms: is a nuclear division; is a meiotic cell cycle process
Child terms with annotated genes: meiosis I (36); meiosis II (2); meiotic chromosome segregation (19)
